# NCIH2227

Organism: Homo sapiens
Source: Harmonizome dataset CCLE Cell Line Gene Expression Profiles
Set type: cell line
Association: gene-cell line associations by differential expression of gene across cell lines
Measurement: gene expression by microarray

disease: carcinoma; small cell lung cancer (Cell Line Ontology, CLO_0008066)

High expression (880):
TTC9B, SLC32A1, ZNF446, DPF1, ZNF497, HCRT, PLEKHM3, XPR1, CDC42, ZNF793, ZNF599, LIN37, GNG3, HPCAL4, CIC, PJA1, ZNF302, ALMS1, LINC03122, LRFN3, ZNF776, ALKBH6, NR2F1, PCSK1N, GNL1,
THAP8, SUMO1, NAT14, USP11, WDR19, ZNF30, ZNF606, SLC25A14, SP8, SLC22A17, ZNF573, GARRE1, ZNF444, TRPC7, ZNF875, MEGF8, GPRASP3, ZNF347, ZNF213, KCND1, DLX1, SAP130, PAFAH1B3, ZNF580, SHTN1,
GRIPAP1, PLEKHA3, CATSPERG, SIRT3, ZDBF2, DPY19L3, DMAC2, TNNI3, ZSWIM5, UNC80, DGCR5, ZNF311, KLHL15, DCHS1, COX6B1, DNAJC24, EID2B, CLIP3, CDK5R2, MAP6, SLITRK2, TAC3, AKAP14, C2orf80, HFM1,
PEG3, KCNC1, TMEFF2, ATAT1, LINC00317, ZNF324, ZNF574, PRRT2, ZFP28, ZNF607, SYTL4, FOXR2, ZMYM3, GNAZ, U2AF1L4, CELF5, WNK3, DGUOK, SANBR, MPP2, ZCCHC12, AAK1, TSIX, NASP, DLX3,
ZFP30, TBCB, ZNF329, DLX2, NXPH1, TIMM17B, NIF3L1, LOC100507534, GPR173, MAP2, EXOC3-AS1, APLP1, ZNF835, SDHAF1, PHRF1, TVP23A, NUMBL, ZIM2, EID2, CCDC152, ERCC3, TRIM36, ZNF195, TUT4, STMN1,
TIGD3, GALNTL5, RSPH9, SLC12A1, FLRT1, KCNA5, PAXBP1-AS1, ZNF569, PEG3-AS1, FZD5, UBA2, CPNE6, KCNJ3, MED14, CNFN, GPRASP1, NUDT19, ROMO1, CCDC137, MAGEA10, TRO, KCNB1, UBQLN2, AP3B2, ZNF547,
PPP4R3C, ARL6IP6, LOC100286925, DACT1, RTL5, ZNF527, ZNF48, MED29, FBXL16, MNT, GRIK3, ZNF629, FOXE3, CHMP2A, BPIFC, KIF5C, ABAT, GPM6A, LRRC55, ASTN1, SOX12, ZFP14, DCLK1, ACTR6, EIF3K,
USP9X, USP27X, VWDE, ZNF780A, NACAD, INA, SLC25A5-AS1, TKTL2, SLC6A1, SUPT5H, NRXN2, FBLL1, ZNF805, FAM133A, NPAS4, C19orf12, LOC100507564, EPC2, ASIC3, ZNF25, CACNA1B, PRR19, CELF6, DRD2, TCP10L,
CNTN2, RUNDC3A, GPR26, MAGEL2, PCARE, DDX25, ANKS1B, MDH1B, CCDC39, USF2, TEX2, NHLH2, FAM161A, LRRC40, C2orf81, CLC, KLF14, TMEM169, MIR3682, PABIR2, NPHP4, PGBD5, PAF1, FAAP24, CYP46A1,
GAD2, LOC148709, ZNF662, CATSPERT, VPS16, RPGR, BEX3, LOC283731, RBFOX1, ZNF304, PRDM4, GPATCH1, SEC61A2, GNAO1, TAF10, SAMD4B, CROCC, ST8SIA3, UNC79, PIDD1, NCAM2, FLJ22184, ZNF334, APC2, NCOA1,
ZNF507, PHYHIP, ZNF71, MEIS3, SHISA7, ZNF320, MSX1, PGAP1, IFT70A, TBC1D25, SVOP, LOC441204, NRXN1, DCHS2, CACNG2, ZFHX2, ERC2-IT1, SLC25A44, GPM6B, PABIR3, MADD, PSMC3IP, ZNF23, CEP89, MPP3,
CSRNP3, ZNF571, TMEM121B, LENG1, CARMIL3, LRFN1, DLEC1, GPRIN1, HECTD4, PSMD8, ZYG11B, STX2, GNG13, ZNF324B, HSPA1L, SYP, FAM110D, PDCD5, FAM217A, SP4, MIR7-3HG, KLHDC8A, TMEM74, NUP35, ZNF584,
PAQR4, FXYD6, ZNF415, DLX4, ZNF667, AMMECR1L, H4C4, LRRC4C, MAP10, RBBP7, RAB3C, C2CD4C, POP4, MAGEE2, SCN11A, C2orf68, CELSR2, LINC02145, STK36, ZNF211, TUBB3, SPATA16, LOC388780, CRYGD, GPR162,
DCDC1, SLC4A3, LCMT2, FSD1L, SRCIN1, YBX2, NAV3, LOC100294362, EBF4, ZNF470, PPFIA2, JPH4, KIF3A, KDM4D, CFAP276, CCNT2, TMEM145, SLF1, HSPBP1, GRIK5, PNMA8A, RALYL, TNNT1, POLR2I, CAMTA1,
ACVR2A, AGAP1, ZFP69, PLEKHG2, TEX14, PCBP3, IPO13, CCDC90B, SPAG16, FNDC5, ZNF419, PIN4, CHML, RADX, TRIM28, BCORL1, BEX1, KCTD15, EP400, CRTAC1, TMEM151B, ECRG4, DLG2, LOC283887, LINC00574,
PPP1R12C, NOTCH4, SYN1, XK, ZNF783, FAM217B, EIF1AX, DPYSL5, EML1, PTPRZ1, TRPM3, CLCN6, CELF4, ARB2A, HSPA12B, SYT1, ZFHX4, CNKSR2, ARHGAP20, IFT25, FXYD7, JADE3, ST18, TUBB2B, KIAA0319,
EFR3B, FNBP1L, CELF3, TMIE, CCDC30, ZNF268, THAP7-AS1, APBB1, DPYS, PRMT8, TUBB2A, NNAT, EMILIN3, ZNF628, MMP21, ATP1B2, DCX, RIT2, PHF21B, FJX1, ARL4D, LHX1, SLC12A5, ORC4, CD8A,
ZNF765, APOO, CCDC40, ARL3, SHE, RCAN2, PNMA1, RPL28, SLC24A2, SLC6A3, TCEAL7, CTXN1, LRRC42, PNLIPRP2, HDAC6, GDI1, TMEM132E, KHDRBS2, CROCCP2, SPMIP6, DRD4, RIIAD1, FAIM2, SLC18A3, FAM131A,
EFNB3, CAMK2N2, PARD6A, KLHL1, NDUFB3, LOC389906, LOC100379224, PCDHB18P, CENPF, TMSB15B, GNAL, AMH, LOC100287576, NDST3, TRIM46, NDUFA1, ZNF468, GPR19, ZKSCAN2, RAB40A, GPR158, BEGAIN, RGS7BP, GCNT7, ANKRD6,
FKBP1B, PRKRA, STMN4, SLC18A2, RD3, AMBN, CEP19, SLC35F3, KIAA2013, NAA60, CELSR3, LSM14A, TFPT, TSEN34, XCL1, FBXO27, WDR54, ZCCHC18, ZNF416, CCDC141, FBRSL1, RTN1, BAG6, NR2F2, WDR45,
ISL2, TMEM147, TMEM255A, RAB6B, RBM6, NFKBIB, SYT17, LOC728392, STMN3, CPT1C, FAM43B, GABBR1, MYO3A, SCN1A, SLC17A6, FAM222A, PAPLN, RND2, MAGEH1, FLJ21369, TCEAL1, HTATSF1, PSD2, R3HDM1, PNPLA4,
SEZ6L2, PIANP, FANCL, DPPA5, CCNB3, LANCL1, SMC1A, SLITRK5, KIDINS220, MYO1H, FBXO11, PCSK2, LOC653739, CKMT2, KATNIP, TRAPPC14, TUBA1A, AGTPBP1, TRAPPC2, GRIA2, STK11IP, LOC100507351, GHRH, NEDD8, TMEM130,
ISLR2, CALY, MANEAL, CTNND2, GRM2, RGMA, RTL8A, DZANK1, SCAND3, RAP1GAP, EGFEM1P, LEKR1, LINC02210, TPTE2P6, BBS10, HAPLN4, CLASP1, ATXN2, PTPRN, CPNE9, ENKUR, LINC01549, HRH3, SAC3D1, ZNF471,
CDO1, ZNF513, ZNF876P, IAPP, BSN, KCNIP4, CCDC177, RPS16, C12orf76, STMN2, SMG6, KLHDC2, MROH8, DUSP26, PTH1R, RBM4B, ZSCAN22, LCMT1, SESTD1, HSPA12A, RP2, ECH1, RCAN3, LTN1, LRRC47,
JPH3, CDH4, RAMP2, MRPS21, SCN2A, SARS2, PEPD, ZBTB49, CSPG5, PCNX2, ZNF362, DALRD3, MAGI2, ATP6V1G2, HECW2, ZSCAN21, ZNF385B, GLRA3, HSD11B1L, RAB39B, CHST1, SPDYA, ZNF570, TNP2, PDCD2L,
STX18, SPIN3, ERC2, SLITRK6, AUTS2, RFPL1S, LOC100130700, COX20, ARMCX5, ZXDB, ATMIN, GLT1D1, SPEN-AS1, NANOS1, PLPPR1, ZNF583, TTBK1, LRRC46, NUDT11, MYOM1, LOC642852, DOCK3, ECEL1, SPMIP5, TET1,
EDN3, BBIP1, HPCA, WDR17, C1orf122, KLHDC10, PHOSPHO2, DPYSL2, TOGARAM2, UPF3B, CSTPP1, LGI1, LINC00526, STRA6, KCNQ2, CHODL, LINGO1, PRPH, CRMP1, PNPLA8, SCN3B, TSPYL4, RBM10, PRAF2, ATCAY,
LY6H, MGA, ALG13, KCNA1, COL5A2, RNF2, PHF1, TPPP3, SEC14L5, KIF26B, SHKBP1, GPR12, MAST1, DCLK2, ANGPTL7, ATXN7L3B, LHFPL4, SNX7, TRBV25-1, SLC22A15, AKAP6, MAGEF1, MAP7D2, HTR3A, ABCC8,
ALS2, STRIP1, MAST2, KIAA1549, LIN28A, MVB12B, ZNF542P, ADPRS, SMARCA1, PPP2R2B, INTS2, IQCN, YJEFN3, ATL1, RPRML, LINC00242, DYNLT2B, TRAV9-2, SYBU, ANKS3, ATXN7L3, CEP290, FAM120C, CCDC89, DROSHA,
LIN52, ZSCAN16, LOC100128288, LOC727924, SMOC1, IFT70B, ARHGAP36, RIF1, ZNF436, PDZD4, NPTX2, SYNJ2BP, AREL1, SLC1A2, SNX32, RTL8C, TP53INP2, ABCA3, CEND1, SLC8A2, NKIRAS2, LMBR1, PLD5, REG1A, KTI12,
GUSBP5, CLTCL1, C14orf39, LEPROTL1, KNTC1, UXT, TBC1D15, NCAN, POMT2, GDAP1L1, GGPS1, COQ10A, NDUFB11, MEST, H2BC1, SYT11, NEUROD1, CACNA2D2, TTN, CLSTN2, C6orf52, CDH22, KIRREL2, KCND2, RBM20,
AMER3, KRABD4, HAT1, CEP41, FEV, TRAM1L1, DNAAF4, THAP2, ZNF8, LOC100507194, TMEM91, TPRKB, TRIM13, FAM13C, ROR2, PALM3, CCNE1, WIPF3, CHL1-AS2, CNTN3, TMSB15A, CREBBP, ZIC2, DAAM1, OBSL1,
TFAP2E, CDKL2, INAFM1, LRWD1, SLC7A14, MCM6, SCML2, WNT6, KLHL22, FRRS1L, TLX2, SYN2, ADGRB3, HOMER1, TECPR2, VEGFB, SELENOH, NEFM, PAGR1, AGBL2, MOB2, ZNF551, NDUFC2, SON, ZNF579,
DMAC1, TDRD10, SPSB3, GCK, NDRG4, TMEM170B, KCNA6, SOCS2, CDH10, LOC646903, LOH12CR2, TAC1, TPH2, OTOGL, XXYLT1, SLC35F4, KIF1A, POLR2J4, FEZ1, FGD1, COX6A2, KRTAP13-1, METTL5, LRRTM2, PPM1E,
ZNF585A, MLLT1, POLI, MMGT1, CILP2, FAM131B, BMERB1, ZNF26, POLA1, NOVA1, CACNB3, ZNF235, NKAIN1, NXPH2, CPNE4, FIMP1, TCEAL3, ZNF853, GRAMD1A, SEZ6, LINC00339, CCP110, GPS2, SYNPR, LRRC49,
USP51, THTPA, RIC3, LOC692247, KHDC1

Low expression (472):
DCUN1D1 OAZ1 MRPS10 NMD3 MTFR1 TMED2 ARF6 CA5A GARS1 CD164 HMG20B C22orf31 ATP6V1A KISS1 CCDC159 LILRA1 SUMF2 STK3 EEF1D MAT2A CDV3 AQP4 SHMT2 MORC1 TMEM106C
RFXANK CCDC196 LINC00540 KBTBD2 LRP5L PPFIBP1 INSC CEBPB TMEM161A CCDC61 TRPA1 OCIAD1 OR2M4 TRAM1 NCOA4 SELENOT VEGFA TGIF1 SNAP23 EIF5A GDI2 IARS1 AVL9 ADAM10 ZCCHC4
MAGT1 NUMB LSM11 GLE1 POLR1F KIFC3 ZNF556 EIF3E ZNF233 ATPAF2 P4HB HACL2 INTS13 PPP2R1B LOC643923 ARF1 FRMD8P1 YWHAZ CDH9 GSDMD NOAZFP TCTN3 OPRD1 SMIM7 C8orf33
OMA1 DNAJC3 YBX3 ALDH18A1 ANXA11 PALS2 ZNF207 REXO2 NCK1 CCND3 THBD ATF6 LRP10 CFAP126 SYPL1 SRPRB IRAK4 LATS1 CLDN20 C3orf85 IGLV4-60 SCRN2 EIF2D BBX C19orf48P
MRRF SLAIN2 UHMK1 PRIM2 MED18 TACR1 POLE4 YARS1 TOR1AIP1 APOB OSTC TFAP2D GABRR2 TJP2 HERPUD1 NHSL1 HLA-E SEC61A1 HEBP2 TXN MBNL2 SS18 LGALS9 MAPKAP1 CANX
SSR3 POLD2 ETV6 CSNK1A1 BROX TMED4 OR51E2 MTHFD1L SLC3A2 LINC00028 NDRG3 BSG POLH LINS1 P4HA1 CAB39L MAGOH TEX44 TMX1 ACTB FAM185A USHBP1 GYG1 ALG10 C10orf53
SLC1A5 GMDS GINM1 AIMP1 COLGALT1 TMEM39A COXFA4 C20orf173 PRICKLE3 ERLIN1 ADIPOR2 GPR108 STT3A CA3 CREB3L3 MRPL15 NOB1 TRDMT1 TMEM217 DEDD UGT1A6 HUS1 FAM120A IGHV3-72 LOC253044
TYRO3P NUDT9P1 PDIA6 VASP NIT2 KDELR1 MRPS35 ZBTB7A ZNF32-AS3 GOT1 PLD4 EPAS1 TUT7 CPXM2 SWI5 GUCA2B MBNL1 DPH6 CYB5R1 TMEM135 GIPC2 ELF1 EIF3D FYB2 SFT2D1
COL14A1 CD47 OBP2B ACAD9 BCL2L12 POU5F1P4 ZNF106 LYPLA1 MYDGF SEC22B SUCLG2 SP1 HIBADH LINC00477 CRYBB1 SUN2 ZMAT5 YPEL2 TGIF2 ZBTB7B UQCRC2 AP3B1 SRRD MYC CDC37
DUSP10 TNP1 GHITM TMBIM6 IDH3A P2RY12 DNAJB11 IL1R2 TMPRSS4 GYPE FZD8 TNS3 ELOVL1 NR1H2 ASAH1 USP49 NF2 FAHD2A PSMD11 WDR1 CALU TMEM63A IFNGR1 FBXO24 CARNMT1
MAN2A1 NMRK1 SERP1 TUBGCP2 SIL1 ATG4A PDCD1 MTDH EXOSC6 OS9 ITPK1-AS1 TMEM123 IGLV3-19 DHX34 DAZAP2 HLA-C MYLIP DNAJC17 TRAV23DV6 TPCN1 MED23 BLOC1S4 SNHG8 IKZF5 ADRA2B
ATP6V1C1 LCN10 RPL22L1 ATP8B5P TMEM212 CHCHD7 PABPC3 SLITRK4 LARP4 CD46 EPRS1 IQGAP1 PCSK9 MAD1L1 ALCAM FITM2 MAG CNTN1 KLRA1P RABL3 NRIP1 SLC19A1 TPO ERCC2 TGFBR2
PCGF5 B4GALT1 CNPY2 HIPK3 CTSC CNOT6L NMNAT1 CD83 RREB1 NR2E3 GALNT2 SLC31A2 LETMD1 HCAR1 BCL2L1 ZNF671 ABCA9 LOC100506922 PDIA5 GUF1 RUNX1 C5orf46 TRAM2 SLC10A7 RBL1
CALML6 CDC42SE1 CR1 NFATC1 ZFP36L1 WHAMM RFT1 PTBP1 CALCA KCNJ6 NFKB1 GLUD1 DYNLT5 IL1RAP PRAM1 CBARP CT83 ETFDH BMPER LILRA2 OR2C3 XRCC4 SREBF1 SEPTIN7 C11orf21
LYST GJB1 COPZ1 TRABD MRPL44 LPCAT3 FBXO22 NFIX MRPS18A LACTB SPRYD4 KIZ ZFAS1 PIGB DDX41 FKBP14 RHOA EHD4 MAPK14 SNX2 SLC18B1 TMED9 NAT1 PSPC1 SLC39A11
LOC286083 ZFPL1 DMRTA1 GBP1P1 AMMECR1 LMAN2 MAFK NOCT CLN3 FKBP15 MOB1A ROCK2 CCDC163 C6orf163 PTGES3 CYREN MRPL13 LOC100422737 RNF151 NUP43 ASCC2 PTPN22 IFNA8 ARSG TMED3
MTRR ETHE1 PPP2R5A SEC24A SLC47A1 GET3 LOC100129034 CUTC SNHG29 NHERF2 VCL DEFA6 PKD2L1 RAB14 VASN YAP1 ABCB4 TAS2R16 PCCB KMT5A COMT LOC100507560 PTGES2 TRIM65 POLR1H
PNPO KIF1C BCL3 GTPBP2 CAMKK2 LHX4 CST9L TPRA1 QPCTL ADPGK ZNF473CR LOC100129917 FGFR1OP2 IPO8 TSLP PCNP MAP3K1 NLRP7 ETFRF1 EML3 PEX3 RNASET2 PKD1L2 PGK2 OR5V1
TRIM25 RCSD1 DAGLB SLC25A28 ORAI1 ZBTB25 GPR18 TCIRG1 ATG7 UMPS IGIP CCL20 SLC6A14 GLUD2 HRC OSBPL3 EIF3B SIX1 ASPA PRKD2 APTX LINC02877
